GO term: cytokinin biosynthetic process
Species: Candidozyma auris
Database: Gene Ontology annotations
Description: The chemical reactions and pathways resulting in the formation of cytokinins, a class of adenine-derived compounds that can function in plants as growth regulators.
Identifier: GO:0009691
Synonyms: cytokinin anabolism; cytokinin biosynthesis; cytokinin formation; cytokinin synthesis
Parent terms: is a cytokinin metabolic process; is a hormone biosynthetic process
Aspect: biological process
Evidence codes: IEA electronic annotation

Genes annotated directly (1):
- B9J08_000362: acts upstream of or within, IEA
